# positive regulation of dendrite morphogenesis

Organism: Gallus gallus
Source: Gene Ontology annotations
Aspect: biological process
Evidence codes: IBA biological aspect of ancestor; IEA electronic annotation

Any process that activates or increases the frequency, rate or extent of dendrite morphogenesis.

Genes annotated directly (1):
- SS18L1 (SS18L1, nBAF chromatin remodeling complex subunit): involved in, IBA

Genes annotated directly: involved in, IEA (6):
CUX2, ANKRD27, FBXW8, CAPRIN2, OBSL1, RAB21

Further genes annotated to more specific terms (3):
DBN1, PAFAH1B1, RELN

Identifier: GO:0050775
Synonyms: up regulation of dendrite morphogenesis; up-regulation of dendrite morphogenesis; upregulation of dendrite morphogenesis
Parent terms: is a positive regulation of cell morphogenesis; is a positive regulation of cell projection organization; is a regulation of dendrite morphogenesis; is a positive regulation of neurogenesis
Regulates: positively regulates dendrite morphogenesis
Child terms with annotated genes: positive regulation of dendritic spine morphogenesis (5)
